# positive regulation of bile acid biosynthetic process

Organism: Rattus norvegicus
Source: Gene Ontology annotations
Aspect: biological process
Evidence codes: IEA electronic annotation; ISO sequence orthology; ISS sequence or structural similarity

Any process that activates or increases the frequency, rate or extent of the chemical reactions and pathways resulting in the formation of bile acids.

Genes annotated directly (3):
- Nr1d1 (nuclear receptor subfamily 1, group D, member 1): involved in, ISS; ISO
- Star (steroidogenic acute regulatory protein): involved in, ISO
- Stard4 (StAR-related lipid transfer domain containing 4): involved in, IEA; ISO

Identifier: GO:0070859
Synonyms: positive regulation of bile acid anabolism; positive regulation of bile acid biosynthesis; positive regulation of bile acid formation; positive regulation of bile acid synthesis; up regulation of bile acid biosynthetic process; up-regulation of bile acid biosynthetic process
Parent terms: is a positive regulation of steroid biosynthetic process; is a positive regulation of small molecule metabolic process; is a regulation of bile acid biosynthetic process
Regulates: positively regulates bile acid biosynthetic process
